# mitochondrion (part 3 of 3)

Organism: Saccharomyces cerevisiae S288C
Source: Gene Ontology annotations
Aspect: cellular component
Evidence codes: EXP inferred from experiment; HDA high-throughput direct assay; IBA biological aspect of ancestor; IC inferred by curator; IDA direct assay; IEA electronic annotation; IMP mutant phenotype; IPI physical interaction; ISM sequence model; ISS sequence or structural similarity; NAS non-traceable author statement; RCA reviewed computational analysis; TAS traceable author statement

A semiautonomous, self replicating organelle that occurs in varying numbers, shapes, and sizes in the cytoplasm of virtually all eukaryotic cells. It is notably the site of tissue respiration.

Genes annotated directly, continued:
- PST2: located in, HDA PMID:14576278; HDA PMID:16823961; HDA PMID:24769239
- PTC5: is active in, IBA | located in, HDA PMID:14576278; IDA PMID:16643908; HDA PMID:16823961; HDA PMID:24769239
- PTC6: is active in, IBA | located in, HDA PMID:14562095; HDA PMID:24769239
- PTC7: is active in, IDA PMID:23940037; IBA | located in, IDA PMID:11327310; HDA PMID:14576278; HDA PMID:16823961; IDA PMID:18180296; 4 more
- PTH1: located in, HDA PMID:14562095; HDA PMID:14576278; HDA PMID:16823961; IEA
- PTH2: located in, HDA PMID:14576278; HDA PMID:16823961; HDA PMID:24769239
- PTP1: located in, HDA PMID:14576278; HDA PMID:16823961
- PUS2: located in, IDA PMID:17684231; IEA
- PUS4: located in, IMP PMID:9358157; IEA
- PUS5: is active in, IBA | located in, IMP PMID:10756195; IEA
- PUS6: located in, IDA PMID:11406626; IEA
- PUS9: located in, IMP PMID:15466869; IEA; ISM PMID:15466869
- PUT1: is active in, IBA | located in, HDA PMID:14576278; HDA PMID:16823961; IDA PMID:3125423
- PUT2: located in, HDA PMID:14576278; HDA PMID:16823961; HDA PMID:24769239
- PUT7: is active in, IBA | located in, HDA PMID:14562095
- PXP2: located in, HDA PMID:14562095
- PYK2: located in, IDA PMID:16962558
- Q0255: located in, TAS PMID:9872396; IEA
- QCR10: located in, HDA PMID:14562095; HDA PMID:14576278; HDA PMID:16823961; HDA PMID:24769239
- QCR2 (ubiquinol--cytochrome-c reductase subunit 2): is active in, IBA | located in, IDA PMID:11502169; HDA PMID:11914276; HDA PMID:14576278; HDA PMID:16823961; 1 more
- QCR6: located in, HDA PMID:11914276; HDA PMID:14576278; HDA PMID:16823961; HDA PMID:24769239
- QCR7 (ubiquinol--cytochrome-c reductase subunit 7): located in, HDA PMID:16823961; HDA PMID:24769239
- QCR8: located in, HDA PMID:16823961; HDA PMID:24769239
- QCR9: located in, IDA PMID:10873857; HDA PMID:16823961
- QRI5: located in, HDA PMID:14562095; IEA
- QRI7 (putative N(6)-L-threonylcarbamoyladenine synthase): is active in, IBA | located in, HDA PMID:14562095; HDA PMID:16823961; EXP PMID:23620299; IEA
- RAD23: located in, HDA PMID:14576278; HDA PMID:16823961
- RAD27: located in, IDA PMID:19699691; IEA
- RAD30: located in, IDA PMID:23313845
- RAD50: located in, HDA PMID:14576278; HDA PMID:16823961
- RAS2: located in, IDA PMID:22575457; HDA PMID:24769239
- RAT1: located in, HDA PMID:14576278; HDA PMID:16823961
- RAX2: located in, HDA PMID:14576278; HDA PMID:16823961
- RCF1: is active in, IBA | located in, HDA PMID:14562095; HDA PMID:14576278; HDA PMID:16823961; IDA PMID:24478450; 1 more
- RCF2: located in, HDA PMID:14562095; HDA PMID:14576278; HDA PMID:16823961; HDA PMID:24769239
- RCI37: located in, HDA PMID:14562095; HDA PMID:16823961
- RCI50 (Rci50p): located in, HDA PMID:26928762
- RDL1: is active in, HDA PMID:14576278; HDA PMID:16823961; HDA PMID:24769239; IBA | located in, HDA PMID:14576278; HDA PMID:16823961; HDA PMID:24769239; IEA
- RDL2: is active in, HDA PMID:14562095; HDA PMID:14576278; HDA PMID:16823961; HDA PMID:24769239; 1 more | located in, HDA PMID:14562095; HDA PMID:14576278; HDA PMID:16823961; HDA PMID:24769239; 1 more
- REA1: located in, HDA PMID:14576278; HDA PMID:16823961
- REV1 (deoxycytidyl transferase): located in, IDA PMID:16452144; IEA
- REV3: located in, IDA PMID:16452144; IEA
- REV7: located in, IDA PMID:16452144; IEA
- REX2: is active in, IBA | located in, HDA PMID:14576278; HDA PMID:16823961; HDA PMID:24769239; IDA PMID:9933355; 2 more
- RHO1: located in, HDA PMID:14576278; HDA PMID:16823961; HDA PMID:24769239
- RHO5: located in, EXP PMID:25598154; IEA
- RIM1 (Rim1p): located in, IDA PMID:1324172; HDA PMID:14576278; HDA PMID:16823961; HDA PMID:24769239; 1 more
- RIM2: is active in, IBA | located in, HDA PMID:16823961; HDA PMID:24769239; IDA PMID:7891656
- RIO1: located in, IDA PMID:30011030
- RIP1: located in, HDA PMID:16823961; IPI with ENO2 PMID:16962558; IPI with ENO1 PMID:16962558; HDA PMID:24769239
- RMA1: is active in, IBA | located in, HDA PMID:14576278; HDA PMID:16823961; IEA
- RMD9: located in, HDA PMID:14562095; HDA PMID:14576278; HDA PMID:16823961; IDA PMID:17194786; 1 more
- RML2: located in, EXP PMID:24675956; HDA PMID:24769239; IEA
- RNA14: located in, IDA PMID:10660071
- RNR3: located in, HDA PMID:14576278; HDA PMID:16823961
- ROT2: located in, HDA PMID:14576278; HDA PMID:16823961
- RPB2: located in, HDA PMID:16823961
- RPC34: located in, IPI with ENO2 PMID:16962558; IPI with ENO1 PMID:16962558
- RPL40B: located in, HDA PMID:14576278; HDA PMID:16823961
- RPM1: located in, IDA PMID:11522833
- RPM2: is active in, IBA | located in, HDA PMID:14576278; HDA PMID:16823961; NAS PMID:8366116; IEA
- RPN11 (proteasome regulatory particle lid subunit RPN11): located in, IDA PMID:19773362; IEA | is active in, IDA PMID:20550582
- RPO21: located in, HDA PMID:14576278; HDA PMID:16823961
- RPO41: located in, HDA PMID:16823961; HDA PMID:24769239; NAS PMID:7929382; IEA
- RPS18A: located in, HDA PMID:14576278; HDA PMID:16823961
- RPS18B: located in, HDA PMID:16823961
- RPS24A: located in, HDA PMID:14576278; HDA PMID:16823961
- RQT4: located in, HDA PMID:14576278; HDA PMID:16823961
- RRF1: is active in, IBA | located in, IDA PMID:12853640; HDA PMID:14576278; HDA PMID:16823961; HDA PMID:24769239; 1 more
- RRG1: located in, HDA PMID:14562095; HDA PMID:16823961; IEA
- RRG7: located in, HDA PMID:14562095; IEA
- RRG8: located in, HDA PMID:14562095; IEA
- RRG9: is active in, IBA | located in, HDA PMID:16823961; IEA
- RSF1: located in, IDA PMID:12734673; IEA
- RSM10: is active in, IBA | located in, HDA PMID:16823961; HDA PMID:24769239; IEA
- RSM18: located in, HDA PMID:16823961; HDA PMID:24769239; IEA
- RSM19: is active in, IBA | located in, HDA PMID:16823961; HDA PMID:24769239; IEA
- RSM22: located in, EXP PMID:11278769; HDA PMID:16823961; HDA PMID:24769239; IEA
- RSM23: located in, HDA PMID:16823961; HDA PMID:24769239; IEA
- RSM24: located in, HDA PMID:16823961; HDA PMID:24769239; IEA
- RSM25: located in, HDA PMID:16823961; HDA PMID:24769239; IEA
- RSM26: located in, HDA PMID:16823961; HDA PMID:24769239; IEA
- RSM27: is active in, IBA | located in, HDA PMID:16823961; HDA PMID:24769239; IEA
- RSM28: located in, HDA PMID:16823961; HDA PMID:24769239; IEA
- RSM7: located in, HDA PMID:16823961; HDA PMID:24769239; IEA
- RSO55: is active in, HDA PMID:14562095; IDA PMID:17054397; IBA | located in, IEA
- RSP5: located in, HDA PMID:14576278; HDA PMID:16823961; HDA PMID:24769239
- RTC2 (cationic amino acid transporter): located in, HDA PMID:16823961
- RTN1: located in, HDA PMID:14576278; HDA PMID:16823961; HDA PMID:24769239
- SAC1: located in, HDA PMID:14576278; HDA PMID:16823961
- SAL1: is active in, IBA | located in, HDA PMID:16823961
- SAM35: located in, HDA PMID:16823961; IDA PMID:23911324; HDA PMID:24769239
- SAM37 (SAM complex subunit SAM37): located in, HDA PMID:16823961; IDA PMID:23911324; HDA PMID:24769239; IEA
- SAM50: located in, HDA PMID:14576278; HDA PMID:14690591; HDA PMID:16823961; IDA PMID:23911324; 1 more
- SAP185: is active in, HDA PMID:14576278; HDA PMID:16823961
- SAP4: located in, HDA PMID:14576278; HDA PMID:16823961
- SAT4: located in, IDA PMID:25117470
- SCEI: located in, TAS PMID:10357855; IEA
- SCL1: located in, HDA PMID:14576278; HDA PMID:16823961
- SCM4: located in, HDA PMID:14562095; HDA PMID:14576278; HDA PMID:16823961; HDA PMID:24769239
- SCO1: located in, HDA PMID:16823961; HDA PMID:24769239; IEA
- SCO2: located in, HDA PMID:16823961; HDA PMID:24769239; IEA
- SDH1: is active in, IBA | located in, HDA PMID:16823961; HDA PMID:24769239; IDA PMID:2826438
- SDH2: located in, HDA PMID:16823961; HDA PMID:24769239
- SDH3: located in, HDA PMID:16823961; HDA PMID:24769239
- SDH4: located in, HDA PMID:16823961; HDA PMID:24769239
- SDH5: is active in, IBA | located in, HDA PMID:14562095; HDA PMID:14576278; HDA PMID:16823961; HDA PMID:24769239; 1 more
- SDH6: located in, HDA PMID:14562095; HDA PMID:24769239; IEA
- SDH7: is active in, IBA | located in, EXP PMID:14562095; HDA PMID:16823961; HDA PMID:24769239; IEA
- SDH8 (Sdh8p): is active in, IBA | located in, HDA PMID:14562095; HDA PMID:14576278; HDA PMID:16823961; HDA PMID:24769239
- SDH9: is active in, IBA | located in, HDA PMID:14576278; HDA PMID:16823961; HDA PMID:24769239
- SEC4: located in, HDA PMID:14576278; HDA PMID:16823961; HDA PMID:24769239
- SEC63: located in, HDA PMID:14576278; HDA PMID:16823961
- SED1: located in, IDA PMID:15351639
- SEN2: located in, HDA PMID:16823961
- SEN34: located in, HDA PMID:16823961
- SEN54: located in, HDA PMID:16823961
- SFA1: located in, HDA PMID:14576278; HDA PMID:16823961; IEA
- SFC1: is active in, IBA | located in, HDA PMID:16823961; HDA PMID:24769239
- SHE10: located in, EXP PMID:20086051; IEA
- SHE9: located in, HDA PMID:24769239
- SHH3: located in, HDA PMID:26928762
- SHH4: located in, HDA PMID:16823961
- SHM1: is active in, IBA | located in, HDA PMID:14576278; HDA PMID:16823961; HDA PMID:24769239; IMP PMID:6271; 2 more
- SHY1: is active in, IBA | located in, HDA PMID:16823961; HDA PMID:24769239
- SIR3: located in, HDA PMID:14576278; HDA PMID:16823961
- SLM1: located in, HDA PMID:14576278; HDA PMID:16823961; HDA PMID:24769239
- SLM3: is active in, IBA | located in, HDA PMID:14562095; IDA PMID:15944150; IEA
- SLM5: is active in, IBA | located in, HDA PMID:14576278; HDA PMID:16823961; HDA PMID:24769239; IMP PMID:9030748
- SLS1: located in, HDA PMID:16823961; HDA PMID:24769239
- SLT2: located in, IDA (existence overlaps cellular response to oxidative stress) PMID:25598154
- SMC2: located in, HDA PMID:14576278; HDA PMID:16823961
- SMC6: located in, HDA PMID:14576278; HDA PMID:16823961
- SMF2: located in, HDA PMID:14576278; HDA PMID:16823961
- SMK1: located in, HDA PMID:14576278; HDA PMID:16823961
- SMT1: located in, HDA PMID:14562095; IEA
- SND3: located in, HDA PMID:14576278; HDA PMID:16823961; HDA PMID:24769239; IEA
- SNF1: located in, HDA PMID:14576278; HDA PMID:16823961
- SNL1: located in, HDA PMID:14576278; HDA PMID:16823961
- SNQ2: located in, HDA PMID:14576278; HDA PMID:16823961
- SOD1: located in, HDA PMID:16823961; HDA PMID:24769239
- SOD2: is active in, IBA | located in, HDA PMID:11914276; HDA PMID:14576278; IDA PMID:15851472; HDA PMID:16823961; 2 more
- SOV1: located in, HDA PMID:14562095; HDA PMID:14576278; HDA PMID:16823961; IEA
- SPC105 (kinetochore-microtubule binding complex subunit SPC105): located in, HDA PMID:14576278; HDA PMID:16823961
- SPF1: located in, HDA PMID:14576278; HDA PMID:16823961
- SPG1: located in, HDA PMID:14576278; HDA PMID:16823961; HDA PMID:24769239
- SPP382: located in, HDA PMID:14576278; HDA PMID:16823961
- SPR6: located in, HDA PMID:24390141
- SPT5: located in, HDA PMID:14576278; HDA PMID:16823961; IEA
- SPT6: located in, HDA PMID:14576278; HDA PMID:16823961
- SPT7: located in, HDA PMID:14576278; HDA PMID:16823961
- SRL4: located in, HDA PMID:24390141
- SSA2: located in, IDA PMID:16806052; HDA PMID:24769239
- SSC1: is active in, IBA | located in, HDA PMID:11914276; HDA PMID:14576278; IDA PMID:1628629; HDA PMID:16823961; 3 more
- SSQ1: is active in, IMP PMID:11273703; IBA | located in, HDA PMID:16823961; HDA PMID:24769239; IEA
- STB4 (Stb4p): located in, HDA PMID:26928762
- STE23 (metalloendopeptidase): is active in, IBA | located in, HDA PMID:26928762; IEA
- STF1: located in, IDA PMID:12167646; HDA PMID:16823961; HDA PMID:24769239; EXP PMID:6200468; 1 more
- STF2: located in, EXP PMID:6200468; IEA
- STP4 (Stp4p): located in, HDA PMID:14562095; IEA
- STT4 (1-phosphatidylinositol 4-kinase STT4): located in, HDA PMID:14576278; HDA PMID:16823961
- SUA5: is active in, IBA | located in, IDA PMID:25038083
- SUC2: located in, HDA PMID:14576278; HDA PMID:16823961
- SUR7: located in, HDA PMID:14576278; HDA PMID:16823961
- SUV3: located in, HDA PMID:14576278; HDA PMID:16823961
- SWC3: located in, HDA PMID:14576278; HDA PMID:16823961
- SYG1: located in, HDA PMID:14576278; HDA PMID:16823961
- SYH1: located in, HDA PMID:14576278; HDA PMID:16823961
- SYM1: is active in, IBA | located in, HDA PMID:16823961; IEA
- SYT1: located in, HDA PMID:14576278; HDA PMID:16823961
- tA(UGC)Q: located in, IC PMID:9023104
- TAH18: located in, IDA PMID:19194512; IEA
- TAM41: is active in, IBA | located in, HDA PMID:14562095; HDA PMID:14690591
- TAO3 (Tao3p): located in, HDA PMID:14576278; HDA PMID:16823961
- TAR1: located in, IMP PMID:12414727; IEA
- TAZ1: is active in, IMP PMID:15304507 | located in, HDA PMID:14562095; HDA PMID:14576278; IDA PMID:15304507; IDA PMID:15588229; 3 more
- TBS1: located in, HDA PMID:14576278; HDA PMID:16823961
- tC(GCA)Q (tRNA-Cys): located in, IC PMID:9023104
- TCB1: located in, HDA PMID:14576278; HDA PMID:16823961
- TCB3: located in, HDA PMID:14576278; HDA PMID:16823961
- TCD1: located in, HDA PMID:14562095; HDA PMID:14576278; HDA PMID:16823961; HDA PMID:24769239
- TCD2 (tRNA threonylcarbamoyladenosine dehydratase): located in, HDA PMID:14562095; HDA PMID:14576278; HDA PMID:16823961; HDA PMID:24769239
- TCM62: located in, HDA PMID:16823961; HDA PMID:24769239
- tD(GUC)Q: located in, IMP PMID:7024270
- TDA5: located in, HDA PMID:14576278; HDA PMID:16823961
- TDH1: located in, IDA PMID:16962558; IPI with ENO2 PMID:16962558; IPI with ENO1 PMID:16962558; HDA PMID:24769239; 1 more
- TDH2: located in, IDA PMID:16962558; IEA
- TDH3: located in, HDA PMID:16823961; IDA PMID:16962558; HDA PMID:24769239; IEA
- TDP1: located in, IDA PMID:29523818
- tE(UUC)Q: located in, IC PMID:9023104
- TEF1 (translation elongation factor EF-1 alpha): located in, IPI with ENO2 PMID:16962558; IPI with ENO1 PMID:16962558
- TEF2: located in, IPI with ENO2 PMID:16962558; IPI with ENO1 PMID:16962558
- TEF4: located in, HDA PMID:14576278; HDA PMID:16823961; HDA PMID:24769239
- TEL1: located in, HDA PMID:14576278; HDA PMID:16823961
- TES1: located in, HDA PMID:14576278; HDA PMID:16823961; HDA PMID:24769239
- tF(GAA)Q (tRNA-Phe): located in, IC PMID:9023104
- TFA1: located in, HDA PMID:16823961
- TFC3: located in, HDA PMID:14576278; HDA PMID:16823961; IEA
- tG(UCC)Q: located in, IC PMID:9023104
- TGL2 (triglyceride lipase): is active in, IDA PMID:19959834 | located in, IEA
- tH(GUG)Q: located in, IC PMID:16777356
- THI74: located in, IDA PMID:16850348
- THS1: located in, HDA PMID:14576278; HDA PMID:16823961
- tI(GAU)Q: located in, IC PMID:9023104
- TIF4631: located in, HDA PMID:14576278; HDA PMID:16823961
- TIM10: located in, HDA PMID:16823961; HDA PMID:24769239; IDA PMID:9889188
- TIM11: located in, HDA PMID:16823961; HDA PMID:24769239; IEA
- TIM12: located in, HDA PMID:16823961; HDA PMID:24769239; IDA PMID:9889188
- TIM13: located in, HDA PMID:16823961; IDA PMID:18706423; HDA PMID:24769239
- TIM17: located in, HDA PMID:16823961
- TIM18: located in, HDA PMID:16823961
- TIM21: located in, HDA PMID:14562095; HDA PMID:14576278; HDA PMID:16823961; HDA PMID:24769239; 1 more
- TIM22: located in, HDA PMID:16823961; HDA PMID:24769239
- TIM23: located in, HDA PMID:11914276; HDA PMID:14576278; HDA PMID:16823961; HDA PMID:24769239
- TIM44 (protein translocase subunit TIM44): located in, HDA PMID:16823961; HDA PMID:24769239
- TIM50: located in, HDA PMID:16823961; HDA PMID:24769239
- TIM54 (Tim22-complex subunit TIM54): located in, HDA PMID:16823961; HDA PMID:24769239
- TIM8 (protein transporter TIM8): located in, HDA PMID:16823961; IDA PMID:18706423; HDA PMID:24769239
- TIM9: located in, HDA PMID:16823961; HDA PMID:24769239; IDA PMID:9889188
- TIS11: is active in, IDA PMID:35858543
- tK(UUU)Q (tRNA-Lys): located in, IDA PMID:387075
- tL(UAA)Q: located in, IMP PMID:9872396
- tM(CAU)Q1: located in, IC PMID:9023104
- tM(CAU)Q2: located in, IC PMID:9023104
- TMA19: located in, IDA PMID:16806052; IEA
- TMH11: located in, HDA PMID:14576278; HDA PMID:16823961; IEA
- TMH18: located in, HDA PMID:14562095; HDA PMID:16823961
- tN(GUU)Q: located in, IC PMID:9023104
- TNA1: located in, HDA PMID:14576278; HDA PMID:16823961
- TOF2: located in, HDA PMID:14576278; HDA PMID:16823961
- TOH1: located in, HDA PMID:14576278; HDA PMID:16823961; HDA PMID:24769239
- TOM20: located in, HDA PMID:16823961; HDA PMID:24769239
- TOM22: located in, HDA PMID:16823961; HDA PMID:24769239
- TOM40: located in, HDA PMID:11914276; HDA PMID:14576278; HDA PMID:16823961; HDA PMID:24769239
- TOM5: located in, HDA PMID:16823961; HDA PMID:24769239
- TOM6: located in, HDA PMID:16823961; HDA PMID:24769239
- TOM7: located in, HDA PMID:16823961; HDA PMID:24769239
- TOM70: located in, IDA PMID:11502169; HDA PMID:16823961; HDA PMID:24769239
- TOM71: located in, HDA PMID:16823961; HDA PMID:24769239
- TOP1: is active in, IMP PMID:7677787
- TOP2: located in, HDA PMID:16823961
- TOR2: located in, HDA PMID:14576278; HDA PMID:16823961
- TOS4: located in, HDA PMID:14576278; HDA PMID:16823961
- tP(UGG)Q (tRNA-Pro): located in, IC PMID:9023104
- TPI1: located in, IDA PMID:16962558; HDA PMID:24769239
- TPS2: located in, HDA PMID:14576278; HDA PMID:16823961
- tQ(UUG)Q: located in, IC PMID:9023104
- tR(ACG)Q2: located in, IC PMID:9023104
- tR(UCU)Q1: located in, IC PMID:9023104
- TRM1: located in, IDA PMID:7599275; IEA
- TRR1: located in, HDA PMID:24769239
- TRR2: located in, IDA PMID:10037727; HDA PMID:16823961; HDA PMID:24769239; IEA
- TRX1: located in, HDA PMID:24769239
- TRX3: located in, IDA PMID:10037727; HDA PMID:14576278; HDA PMID:16823961; HDA PMID:24769239; 1 more
- TRZ1: is active in, IBA | located in, HDA PMID:14690591; IDA PMID:24249226; HDA PMID:24769239; IEA
- tS(GCU)Q1: located in, IC PMID:9023104
- tS(UGA)Q2: located in, IC PMID:9023104
- TSC13: located in, HDA PMID:14576278; HDA PMID:16823961
- tT(UAG)Q2 (tRNA-Thr): located in, IDA PMID:375006
- tT(UGU)Q1: located in, IDA PMID:375006
- TTI1: located in, HDA PMID:16823961
- TUF1: is active in, IBA | located in, HDA PMID:14562095; HDA PMID:16823961; IDA PMID:23727608; HDA PMID:24769239
- TUM1: is active in, IBA | located in, HDA PMID:24769239; IEA
- tV(UAC)Q: located in, IC PMID:9023104
- tW(UCA)Q: located in, IC PMID:9023104
- tY(GUA)Q (tRNA-Tyr): located in, IC PMID:9023104
- UBP16: located in, HDA PMID:24769239
- UBP3: located in, IDA PMID:25704822
- UFD4: located in, HDA PMID:14576278; HDA PMID:16823961
- UGO1 (mitofusin complex protein UGO1): is active in, IBA | located in, IDA PMID:12808034; HDA PMID:16823961; HDA PMID:24769239
- ULS1 (translocase ULS1): located in, HDA PMID:14576278; HDA PMID:16823961
- UNG1: is active in, IBA | located in, IDA PMID:11812822; IDA PMID:24034606; IEA
- UPS1: located in, HDA PMID:14562095
- UPS2: located in, HDA PMID:14562095
- UPS3: located in, HDA PMID:14562095
- URA2: located in, HDA PMID:14576278; HDA PMID:16823961
- USB1: located in, HDA PMID:14562095; HDA PMID:14690591; IDA PMID:22027258; IEA
- UTP10: is active in, IBA | located in, HDA PMID:14576278; HDA PMID:16823961; IEA
- UTP23: located in, HDA PMID:14562095; IEA
- VAR1: located in, HDA PMID:16823961; HDA PMID:24769239; IEA
- VAS1: is active in, IBA | located in, HDA PMID:14576278; HDA PMID:16823961; HDA PMID:24769239; IMP PMID:3275649; 1 more
- VMR1: located in, HDA PMID:14576278; HDA PMID:16823961
- VMS1: located in, HDA PMID:14576278; HDA PMID:16823961; IDA PMID:21070972; IEA
- VPS1: located in, HDA PMID:24769239
- VPS13: located in, HDA PMID:14576278; HDA PMID:16823961; IDA PMID:28864540
- VPS15: located in, HDA PMID:14576278; HDA PMID:16823961
- VPS21: located in, HDA PMID:14576278; HDA PMID:16823961
- VPS54: located in, HDA PMID:14576278; HDA PMID:16823961
- VPS64: located in, NAS PMID:38452140
- VPS68: located in, HDA PMID:14576278; HDA PMID:16823961; IEA
- VPS73: located in, HDA PMID:14576278; HDA PMID:16823961
- VRG4 (GDP-mannose transporter): located in, HDA PMID:14576278; HDA PMID:16823961
- WAR1: located in, HDA PMID:14576278; HDA PMID:16823961
- WWM1: located in, HDA PMID:14576278; HDA PMID:16823961; IEA
- XDJ1: located in, HDA PMID:14562095; HDA PMID:16823961; HDA PMID:24769239
- YAH1: is active in, IBA | located in, NAS PMID:26342079
- YAR035C-A: is active in, IDA PMID:32034123 | located in, IDA PMID:32034123
- YAT1: is active in, IBA | located in, HDA PMID:11914276; HDA PMID:14576278; HDA PMID:16823961; IDA PMID:18427809
- YBL111C: located in, HDA PMID:22842922
- YCK1: located in, HDA PMID:16823961; HDA PMID:24769239
- YCP4 (flavodoxin-like fold family protein): located in, HDA PMID:14576278; HDA PMID:16823961; HDA PMID:24769239; IEA
- YDL086W (carboxymethylenebutenolidase): located in, HDA PMID:14576278; HDA PMID:16823961
- YDR061W: located in, HDA PMID:14562095; HDA PMID:16823961; HDA PMID:24769239; IEA
- YDR124W: located in, IDA PMID:31945465
- YDR341C: is active in, IBA | located in, HDA PMID:14576278; HDA PMID:16823961
- YDR514C: located in, HDA PMID:14562095; IDA PMID:21777356; IEA
- YEA6: located in, HDA PMID:14562095
- YEL067C: located in, HDA PMID:14576278; HDA PMID:16823961
- YER076C (uncharacterized protein): located in, HDA PMID:14576278; HDA PMID:16823961
- YER181C: located in, HDA PMID:14576278; HDA PMID:16823961
- YFH1: is active in, IBA | located in, HDA PMID:14576278; HDA PMID:16823961; HDA PMID:24769239; NAS PMID:26342079; 3 more
- YGL230C: located in, HDA PMID:24390141
- YGR266W (uncharacterized protein): located in, HDA PMID:14576278; HDA PMID:16823961
- YHB1: located in, HDA PMID:14576278; HDA PMID:16823961; HDA PMID:24769239
- YHM2: is active in, IBA | located in, HDA PMID:16823961; IDA PMID:20371607; HDA PMID:24769239
- YIA6: located in, IDA PMID:16291748; HDA PMID:24769239
- YIL055C: located in, HDA PMID:24390141
- YIL060W: located in, IDA PMID:24360837
- YIM1: is active in, IBA | located in, HDA PMID:14576278; HDA PMID:16823961; HDA PMID:24769239; IEA
- YJL043W (uncharacterized protein): located in, HDA PMID:14562095
- YJL070C: located in, HDA PMID:14576278; HDA PMID:16823961
- YJL113W: located in, HDA PMID:14576278; HDA PMID:16823961
- YJL218W: located in, IDA PMID:31945465
- YJR098C (uncharacterized protein): located in, HDA PMID:14576278; HDA PMID:16823961; IEA
- YJU3: located in, HDA PMID:24769239
- YKL070W: located in, HDA PMID:14576278; HDA PMID:16823961
- YKL162C: located in, HDA PMID:14562095; IEA
- YKR005C (uncharacterized protein): located in, HDA PMID:24390141
- YKR070W: is active in, IBA | located in, HDA PMID:14562095; HDA PMID:16823961; HDA PMID:24769239; IEA
- YKT6: located in, HDA PMID:14576278; HDA PMID:16823961; HDA PMID:24769239
- YLF2 (Ylf2p): located in, HDA PMID:14562095; HDA PMID:16823961; HDA PMID:24769239; IEA
- YLH47: is active in, IBA | located in, HDA PMID:14562095; HDA PMID:16823961; HDA PMID:24390141; HDA PMID:24769239
- YLR001C: located in, HDA PMID:14576278; HDA PMID:16823961
- YLR419W (RNA helicase): located in, HDA PMID:14576278; HDA PMID:16823961
- YMC1: is active in, IBA | located in, IDA PMID:16140254; HDA PMID:16823961; HDA PMID:24769239
- YMC2: is active in, IBA | located in, IDA PMID:16140254; HDA PMID:16823961; HDA PMID:24769239
- YME1: located in, HDA PMID:11914276; HDA PMID:14576278; HDA PMID:16823961; HDA PMID:24769239
- YME2: located in, HDA PMID:16823961; HDA PMID:24769239
- YML133C: located in, HDA PMID:14576278; HDA PMID:16823961
- YML6: located in, HDA PMID:16823961; HDA PMID:24769239; IEA
- YNCC0009C: located in, IDA PMID:8915539
- YNCC0010C: located in, IDA PMID:15706032
- YNCD0009W: located in, IDA PMID:15706032
- YNCD0014C: located in, IDA PMID:15706032
- YNCD0016C: located in, IDA PMID:15706032
- YNCD0026W: located in, IDA PMID:8915539
- YNCD0029C: located in, IDA PMID:8915539
- YNCE0009C: located in, IDA PMID:8915539
- YNCE0014W: located in, IDA PMID:15706032
- YNCE0022C: located in, IDA PMID:8915539
- YNCF0014C: located in, IDA PMID:8915539
- YNCG0005W: located in, IDA PMID:8915539
- YNCG0007C: located in, IDA PMID:8915539
- YNCG0041W: located in, IDA PMID:8915539
- YNCH0005W: located in, IDA PMID:15706032
- YNCI0007C: located in, IDA PMID:8915539
- YNCJ0018W: located in, IDA PMID:8915539
- YNCK0007W: located in, IDA PMID:8915539
- YNCL0009C: located in, IDA PMID:15706032
- YNCM0025C: located in, IDA PMID:8915539
- YNCP0010W (tRNA-Lys): located in, IDA PMID:8915539
- YNK1: is active in, IBA | located in, HDA PMID:16823961
- YNL195C (uncharacterized protein): located in, HDA PMID:14576278; HDA PMID:16823961; IEA
- YNL208W: located in, HDA PMID:14576278; HDA PMID:16823961; IEA
- YNL320W: located in, HDA PMID:16823961
- YPR099C: located in, IDA PMID:31374566; IEA
- YPR146C: located in, IDA PMID:19793921
- YPT1: located in, HDA PMID:14576278; HDA PMID:16823961; HDA PMID:24769239
- YPT11 (Rab family GTPase YPT11): is active in, IDA PMID:23427260
- YPT31: located in, HDA PMID:24769239
- YPT7: located in, HDA PMID:24769239
- YRF1-7: located in, HDA PMID:14576278; HDA PMID:16823961
- YRO2: located in, HDA PMID:14576278; HDA PMID:16823961
- YSA1: located in, HDA PMID:14576278; HDA PMID:16823961; IDA PMID:19251690
- YSC83 (Ysc83p): located in, HDA PMID:14576278; HDA PMID:16823961
- YSP2: is active in, IBA | located in, IDA PMID:16962064
- YTA12: located in, HDA PMID:11914276; HDA PMID:14576278; HDA PMID:16823961; HDA PMID:24769239
- ZEO1: located in, HDA PMID:14576278; HDA PMID:16823961; HDA PMID:24769239
- ZIM17: is active in, IBA | located in, HDA PMID:14562095; HDA PMID:14576278; HDA PMID:16823961; HDA PMID:24769239
- ZIP2: located in, HDA PMID:22842922
- ZRG8 (Zrg8p): located in, HDA PMID:14576278; HDA PMID:16823961
- ZUO1 (zuotin): located in, HDA PMID:14576278; HDA PMID:16823961

Genes annotated directly: is active in, IBA (32):
AHP1, ARG3, BAT2, BIO3, CAR2, CDC21, CTA1, CTT1, DLD3, FMN1, FOL3, GRS2, HMF1, IDP2, IPP1, IRC15, LAM5, MDH3, MRX20, MTG2, NGL2, NGL3, PAN5, PDX3, RAX1,
RNH1, RRM3, SHM2, TPC1, UGA1, YGR017W, YOR292C

Genes annotated directly: is active in, IBA | located in, IEA (4):
CCE1, MRX8, PTH4, SWS2

Genes annotated directly: located in, IEA (28):
- Q0182
- Q0297
- MBR1 (Mbr1p)
- MRX10 (Mrx10p)
- Q0143
- YLR415C (uncharacterized protein)
- MFB1 (Mfb1p)
- Q0032
- Q0010
- MRP10 (mitochondrial 37S ribosomal protein mS37 MRP10)
- Q0092
- Q0017
- NCA3 (SUN family protein NCA3)
- RMD8 (Rmd8p)
- NIT2 (deaminated glutathione amidase)
- MRX6 (Mrx6p)
- DGR1 (Dgr1p)
- RTC6 (mitochondrial 54S ribosomal protein bL36m RTC6)
- YNL198C
- RAD52 (recombinase RAD52)
- GCS1 (GTPase-activating protein GCS1)
- DPC13 (Dpc13p)
- Q0142
- Q0144
- SUE1 (Sue1p)
- NTG2 (bifunctional N-glycosylase/AP lyase NTG2)
- LYS21 (homocitrate synthase LYS21)
- RMD1 (Rmd1p)

Complexes and other annotated entities (31):
- Mitochondrial degradosome complex: located in, IDA PMID:17658549
- DNA polymerase zeta complex: located in, IDA PMID:16452144
- Mitochondrial sorting and assembly machinery complex: located in, IDA PMID:23911324
- Acetolactate synthase complex: located in, NAS PMID:16390333
- Prohibitin complex: is active in, IDA PMID:38964378
- ISA1-ISA2-IBA57 mitochondrial iron-sulfur protein assembly complex: located in, IDA PMID:18086897
- Glycine decarboxylase multienzyme complex: is active in, RCA | located in, NAS PMID:8830251
- COX1 pre-assembly complex: located in, NAS PMID:21068384
- TIM8-TIM13 mitochondrial intermembrane space protein transporter complex: located in, IDA PMID:18706423
- TIM9-TIM10-TIM12 mitochondrial intermembrane space protein transporter complex: located in, IDA PMID:9889188
- FZO1-MGM1-UGO1 complex: located in, IDA PMID:12808034
- bI4 intron splicing factor complex: located in, NAS PMID:19622748
- bI3 intron splicing factor complex: located in, NAS PMID:11773622
- Mitochondrial isocitrate dehydrogenase complex (NAD+): is active in, RCA | located in, IDA PMID:2198251
- Mitochondrial pyruvate dehydrogenase complex: located in, IDA PMID:18180296
- Mitochondrial 2-oxoglutarate dehydrogenase complex: is active in, RCA | located in, IDA PMID:25165143
- Mitochondrial NIAUFX iron-sulfur cluster assembly complex: located in, NAS PMID:26342079
- Mitochondrial ribonuclease P complex: located in, NAS PMID:8366116
- MICOS mitochondrial contact site and cristae organizing system complex: located in, IDA PMID:22009199
- BOL1-GRX5 iron-sulfur cluster assembly complex: located in, NAS PMID:27532773
- Mitochondrial succinyl-CoA synthetase complex: is active in, RCA | located in, IDA PMID:9874242
- Mitochondrial processing peptidase complex: located in, IDA PMID:2007593
- Mitochondrial DNA-directed RNA polymerase complex: located in, NAS PMID:7929382
- Endonuclease SceI: located in, IDA PMID:1628629
- [Cu-Zn] Superoxide dismutase complex: is active in, IDA PMID:16823961
- Glutamyl-tRNA(Gln) amidotransferase complex: located in, IDA PMID:19417106
- BOL3-GRX5 iron-sulfur cluster assembly complex: located in, NAS PMID:27532773
- PPG1-FAR complex: located in, NAS PMID:38452140
- CDC48-NPL4-VMS1 AAA ATPase complex: located in, IDA PMID:21070972
- UBP3-BRE5 ubiquitin hydrolase complex: located in, IDA PMID:25704822
- CBP3-CBP6 complex: located in, IDA PMID:21670217

Further genes annotated to more specific terms (71):
MRX19 STE24 JSN1 CUP1-2 YPT32 15S_RRNA PSO2 ATP23 ATP22 HOB2 MFM1 CIM1 PUF3 GSF2 MRX18 UIP4 MDM10 NPL4 AXL1 NCE103 TRM5 SCY1 COA4 CHO1 HOT13
MIM1 MIM2 UBX2 POT1 DOA1 MDM31 ATG8 CMR2 TSC10 MDJ2 COA2 EMI2 IMP2 CUP1-1 RAD51 RIB4 PPX1 GPX2 GPX1 CMC4 COX18 MSS2 PPE1 STE6 GUP1
AIM32 ERG27 CNM1 ACL4 ISU2 SOM1 MFI2 PCP1 ATG44 UTH1 ICT1 NGK1 RIB3 GLK1 SEN15 CPT1 COX19 RAD59 MME1 MRA1 DRE2

Identifier: GO:0005739
Synonyms: mitochondria
Parent terms: is a intracellular membrane-bounded organelle; part of cytoplasm
Child terms with annotated genes: mitochondrial envelope (558); mitochondrial matrix (253); mitochondrial protein-containing complex (165)
